GO term: response to endoplasmic reticulum stress
Species: Sus scrofa
Database: Gene Ontology annotations
Description: Any process that results in a change in state or activity of a cell (in terms of movement, secretion, enzyme production, gene expression, etc.) as a result of a stress acting at the endoplasmic reticulum. ER stress usually results from the accumulation of unfolded or misfolded proteins in the ER lumen.
Identifier: GO:0034976
Synonyms: cellular response to endoplasmic reticulum stress; ER stress response; response to ER stress
Parent terms: is a cellular response to stress
Child terms with annotated genes: ER overload response (4); endoplasmic reticulum unfolded protein response (41); regulation of translation in response to endoplasmic reticulum stress (7); ERAD pathway (81); endoplasmic reticulum stress-induced pre-emptive quality control (2); intrinsic apoptotic signaling pathway in response to endoplasmic reticulum stress (14)
Aspect: biological process
Evidence codes: IBA biological aspect of ancestor; IEA electronic annotation; ISS sequence or structural similarity

Genes annotated directly (4):
- ALOX15 (arachidonate 15-lipoxygenase): involved in, IEA; ISS
- EIF2S1 (eukaryotic translation initiation factor 2 subunit alpha): involved in, ISS; IEA
- CFTR (CF transmembrane conductance regulator): involved in, IEA; ISS
- ERO1A (endoplasmic reticulum oxidoreductase 1 alpha): involved in, IEA; ISS

Genes annotated directly: involved in, IEA (39):
P4HB, ERN2, BBC3, MAP3K5, SEC16A, NRBF2, JUN, RASGRF2, PTPN1, TMTC3, NFE2L2, USP19, UBQLN1, GORASP2, CREB3L2, CXCL8, ATF6, DNAJC3, NCK1, OS9, WFS1, TMX1, EIF2AK3, ERP44, ATF3,
ATF6B, PIK3R2, TMBIM6, PRKN, EIF2B5, ERN1, NIBAN1, DDRGK1, FICD, MARCKS, ATF4, RASGRF1, BCAP31, PIK3R1

Genes annotated directly: involved in, IBA (10):
- A0A287AK90
- A0A5G2R6L0
- ERP27 (endoplasmic reticulum protein 27)
- PDIA3 (protein disulfide isomerase family A member 3)
- PDIA4 (protein disulfide isomerase family A member 4)
- PPP1R15B (protein phosphatase 1 regulatory subunit 15B)
- RNF183 (ring finger protein 183)
- THBS4 (thrombospondin 4)
- TMEM258 (transmembrane protein 258)
- UFC1 (ubiquitin-fold modifier conjugating enzyme 1)

Genes annotated directly: involved in, IBA; IEA (4):
TMEM259, UFL1, BCL2L11, PPP1R15A

Further genes annotated to more specific terms (103):
A0A286ZW56, A0A287AB25, A0A8D1I9E9, A0A8W4FL82, AATF, AFG2B, AMFR, ANKZF1, AUP1, BAG6, BAK1, BCAP29, BHLHA15, BRSK2, CALR, CALR3, CANX, CCDC47, CHAC1, CLGN, CREB3, DAB2IP, DDX3X, DERL2, DERL3,
DNAJB12, DNAJB9, DNAJC10, ECPAS, EDEM1, EDEM2, EDEM3, EIF4G1, ERLEC1, ERLIN2, F1RI37, FAF2, FBXO17, FBXO44, FOXRED2, HERPUD1, HERPUD2, HM13, HSP90B1, HSPA5, ITPR1, LIMK2, LOC110258087, MAN1A1, MAN1A2,
MAN1B1, MAN1C1, MARCHF6, NCCRP1, NPLOC4, PARP16, PARP8, RCN3, RHBDD1, RHBDD2, RNF103, RNF121, RNF139, RNF145, RNF5, RNF7, RPAP2, RTCB, SEL1L, SEL1L2, SELENOK, SELENOS, SERP1, SERP2, SESN2,
STT3B, STUB1, SYVN1, TMBIM4, TMCO1, TMEM117, TMEM129, TMEM238L, TMTC4, TMUB1, TMUB2, TRIM13, TRIM25, TSLIG1, UBE2G2, UBE2J1, UBE4A, UBE4B, UBQLN2, UBXN10, UBXN4, UBXN6, UBXN8, UFD1, VAPB,
VCP, XBP1, YOD1
